GBX2 (gastrulation brain homeobox 2)
Homo sapiens, TFLink, small-scale evidence

Targets (1):
- IL6 (interleukin 6): inferred by curator [TRRUST]; PMID 29087512, 10690529
